MPV17L
Homo sapiens, miEAA, miRTarBase mature

microRNAs (27):
hsa-miR-4293 hsa-miR-510-5p hsa-miR-4999-5p hsa-miR-4503 hsa-miR-544b hsa-miR-6848-3p hsa-miR-371a-5p hsa-miR-6131 hsa-miR-6843-3p hsa-miR-5690 hsa-miR-616-5p hsa-miR-372-5p hsa-miR-4433a-3p hsa-miR-373-5p hsa-miR-3664-3p hsa-miR-1915-5p hsa-miR-502-5p hsa-miR-6792-5p hsa-miR-512-5p hsa-miR-1827 hsa-miR-4649-3p hsa-miR-1537-5p hsa-miR-3663-5p hsa-miR-6841-3p hsa-miR-4742-3p
hsa-miR-4718 hsa-miR-371b-5p
